# 2,4-dienoyl-CoA reductase (NADPH) activity

Organism: Pseudomonas aeruginosa PAO1
Source: Gene Ontology annotations
Aspect: molecular function
Evidence codes: IBA biological aspect of ancestor

Catalysis of the reactions: a 4,5-saturated-(2E)-enoyl-CoA + NADP+ = a (2E,4E)-dienoyl-CoA + H+ + NADPH, and a (2E,4Z)-dienoyl-CoA + H+ + NADPH = a 4,5-saturated-(2E)-enoyl-CoA + NADP+.

Genes annotated directly (3):
- fadH1 (2,4-dienoyl-CoA reductase): enables, IBA
- fadH2 (2,4-dienoyl-CoA reductase): enables, IBA
- PA4986 (oxidoreductase): enables, IBA

Identifier: GO:0008670
Parent terms: is a oxidoreductase activity, acting on the CH-CH group of donors, NAD or NADP as acceptor
